# hsa-miR-517b

Organism: Homo sapiens
Source: Harmonizome dataset TargetScan Predicted Conserved microRNA Targets
Set type: microRNA
Association: target gene-microRNA associations predicted using conserved miRNA seed sequences
Measurement: association by computational motif search

Genes (43):
WNT4, TMEM150C, ISL1, BHLHE41, LRRTM3, MORF4L1, SRSF10, MORF4L2, SHC4, TSC1, PRDM8, TBX15, TMEM248, IRF2BPL, PCDH7, ZNF521, PHF20, MFAP3L, CABP7, FOXJ3, VSTM2B, LEMD3, RYBP, ADNP2, HNRNPU,
DBN1, NRXN1, ZYG11B, ZEB2, SMIM14, CBLN2, LIMD2, HOXA5, PHF13, DTX1, NFIA, PTK2B, CAMK2G, SRSF1, TNRC18, NFIB, BSN, CERT1

Link: http://www.targetscan.org/cgi-bin/targetscan/vert_70/targetscan.cgi?mirg=hsa-miR-517b
